Organism: Mus musculus
Source: Alliance of Genome Resources curated wild-type expression
Aspect: anatomical structure

Genes expressed here (28):
- Sik3 (SIK family kinase 3): (TS28, western) PMID:22318228
- Sox9 (SRY (sex determining region Y)-box 9): (TS24, RT-PCR) PMID:22972626; (TS23, RT-PCR) PMID:22972626
- Sfrp2 (secreted frizzled-related protein 2): (TS23, RT-PCR) PMID:22972626
- Csgalnact1 (chondroitin sulfate N-acetylgalactosaminyltransferase 1): (TS26, RT-PCR) PMID:29287114
- Isl1 (ISL1 transcription factor, LIM/homeodomain): (TS23, RT-PCR) PMID:22972626
- Trps1 (transcriptional repressor GATA binding 1): (TS23, RNA in situ) PMID:21267068
- Pitx1 (paired-like homeodomain transcription factor 1): (TS23, RT-PCR) PMID:22972626
- Hoxc9 (homeobox C9): (TS23, RT-PCR) PMID:22972626
- Lpar4 (lysophosphatidic acid receptor 4): (TS23, RNA in situ) PMID:21267068
- Dcx (doublecortin): (TS26, immunohistochemistry) PMID:17897623
- Hoxc10 (homeobox C10): (TS23, RT-PCR) PMID:22972626; (TS24, RT-PCR) PMID:22972626
- Fgf9 (fibroblast growth factor 9): (TS20, immunohistochemistry) PMID:28169396
- Csgalnact2 (chondroitin sulfate N-acetylgalactosaminyltransferase 2): (TS26, RT-PCR) PMID:29287114
- Itga11 (integrin alpha 11): (TS23, RT-PCR) PMID:22972626
- Tbx4 (T-box 4): (TS23, RT-PCR) PMID:22972626; (TS24, RT-PCR) PMID:22972626
- Rbp4 (retinol binding protein 4, plasma): (TS24, RNA in situ) PMID:23224267; (TS22, RNA in situ) PMID:23224267
- Meox1 (mesenchyme homeobox 1): (TS24, RT-PCR) PMID:22972626; (TS23, RT-PCR) PMID:22972626
- Fgfr2 (fibroblast growth factor receptor 2): (TS20, immunohistochemistry) PMID:28169396
- Cxcl9 (C-X-C motif chemokine ligand 9): (TS23, RT-PCR) PMID:22972626
- Tgfbi (transforming growth factor, beta induced): (TS23, RT-PCR) PMID:22972626; (TS26, RNA in situ) PMID:12963107
- Comp (cartilage oligomeric matrix protein): (TS20, northern) PMID:21624478
- Gdf5 (growth differentiation factor 5): (TS23, RT-PCR) PMID:22972626; (TS20, RNA in situ) PMID:28169396
- Snorc (secondary ossification center associated regulator of chondrocyte maturation): (TS20, northern) PMID:21624478
- Fgf12 (fibroblast growth factor 12): (TS20, RNA in situ) PMID:9232594
- Pthlh (parathyroid hormone-like peptide): (TS26, knock-in reporter) PMID:16355280
- Foxd4 (forkhead box D4): (TS23, RT-PCR) PMID:22972626
- Rspo2 (R-spondin 2): (TS23, RT-PCR) PMID:22972626; (TS24, RT-PCR) PMID:22972626
- Hoxa11 (homeobox A11): (TS25, knock-in reporter) PMID:34010606; (TS22, knock-in reporter) PMID:34010606; 2 more

Further genes annotated to more specific terms (85):
- Cilp (cartilage intermediate layer protein, nucleotide pyrophosphohydrolase)
- Nfatc1 (nuclear factor of activated T cells, cytoplasmic, calcineurin dependent 1)
- Cilp2 (cartilage intermediate layer protein 2)
- Nefl (neurofilament, light polypeptide)
- Bcl2 (B cell leukemia/lymphoma 2)
- Tnmd (tenomodulin)
- Laptm5 (lysosomal-associated protein transmembrane 5)
- Hoxd11 (homeobox D11)
- Eif2s3x (eukaryotic translation initiation factor 2, subunit 3, structural gene X-linked)
- Thbd (thrombomodulin)
- Dlk1 (delta like non-canonical Notch ligand 1)
- Boc (BOC cell adhesion associated, oncogene regulated)
- Pax1 (paired box 1)
- Igfbp3 (insulin-like growth factor binding protein 3)
- Mink1 (misshapen-like kinase 1 (zebrafish))
- Hoxd10 (homeobox D10)
- Timp2 (tissue inhibitor of metalloproteinase 2)
- Tlr2 (toll-like receptor 2)
- Pcna (proliferating cell nuclear antigen)
- Dot1l (DOT1 like histone lysine methyltransferase)
- Tspan15 (tetraspanin 15)
- Socs2 (suppressor of cytokine signaling 2)
- Tnc (tenascin C)
- Myot (myotilin)
- Col22a1 (collagen, type XXII, alpha 1)
- Adamts15 (ADAM metallopeptidase with thrombospondin type 1 motif 15)
- Pdgfc (platelet-derived growth factor, C polypeptide)
- Igfbp2 (insulin-like growth factor binding protein 2)
- Hottip (Hoxa distal transcript antisense RNA)
- Satb2 (special AT-rich sequence binding protein 2)
- Ptn (pleiotrophin)
- Gdf6 (growth differentiation factor 6)
- Tppp3 (tubulin polymerization-promoting protein family member 3)
- Igf1r (insulin-like growth factor I receptor)
- Dkk3 (dickkopf WNT signaling pathway inhibitor 3)
- Pecam1 (platelet/endothelial cell adhesion molecule 1)
- Pax9 (paired box 9)
- Timp3 (tissue inhibitor of metalloproteinase 3)
- Smoc1 (SPARC related modular calcium binding 1)
- Rspry1 (ring finger and SPRY domain containing 1)
- Erg (ETS transcription factor)
- Lrrtm1 (leucine rich repeat transmembrane neuronal 1)
- Dpt (dermatopontin)
- Col1a1 (collagen, type I, alpha 1)
- Osr1 (odd-skipped related transcription factor 1)
- Acan (aggrecan)
- Vstm2a (V-set and transmembrane domain containing 2A)
- Mir455 (microRNA 455)
- Ncmap (noncompact myelin associated protein)
- Col2a1 (collagen, type II, alpha 1)
- Eln (elastin)
- Mmp13 (matrix metallopeptidase 13)
- Adgre1 (adhesion G protein-coupled receptor E1)
- Stc1 (stanniocalcin 1)
- Pdgfra (platelet derived growth factor receptor, alpha polypeptide)
- Sox8 (SRY (sex determining region Y)-box 8)
- Bax (BCL2-associated X protein)
- Pamr1 (peptidase domain containing associated with muscle regeneration 1)
- Btbd3 (BTB domain containing 3)
- Osr2 (odd-skipped related 2)
- Hoxa10 (homeobox A10)
- Lox (lysyl oxidase)
- Casp1 (caspase 1)
- Igf1 (insulin-like growth factor 1)
- Mmp14 (matrix metallopeptidase 14 (membrane-inserted))
- Selenop (selenoprotein P)
- Fmod (fibromodulin)
- Zfp449 (zinc finger protein 449)
- Sox11 (SRY (sex determining region Y)-box 11)
- Ccl3 (C-C motif chemokine ligand 3)
- Vat1l (vesicle amine transport protein 1 like)
- Rgs5 (regulator of G-protein signaling 5)
- Htra1 (HtrA serine peptidase 1)
- Egr1 (early growth response 1)
- Hoxc11 (homeobox C11)
- Egfr (epidermal growth factor receptor)
- Nherf1 (NHERF family PDZ scaffold protein 1)
- Thbs2 (thrombospondin 2)
- Scx (scleraxis scleraxis bHLH transcription factor)
- Lmx1b (LIM homeobox transcription factor 1 beta)
- Timp1 (tissue inhibitor of metalloproteinase 1)
- Itgb1bp2 (integrin beta 1 binding protein 2)
- Edil3 (EGF-like repeats and discoidin I-like domains 3)
- Olfml2b (olfactomedin-like 2B)
- Matn1 (matrilin 1, cartilage matrix protein)

Structure: knee
Identifier: EMAPA:17493
Parent terms: part of leg
Child terms with annotated genes: knee mesenchyme (70); knee joint (56); patella (1); knee connective tissue (5)
